GO term: adiponectin-activated signaling pathway
Species: Bos taurus
Database: Gene Ontology annotations
Description: The series of molecular signals initiated by adiponectin binding to its receptor on the surface of a cell, and ending with the regulation of a downstream cellular process, e.g. transcription.
Identifier: GO:0033211
Synonyms: adiponectin-mediated signalling pathway
Parent terms: is a hormone-mediated signaling pathway; is a cytokine-mediated signaling pathway
Aspect: biological process
Evidence codes: IEA electronic annotation

Genes annotated directly (3):
- CSNK2B (casein kinase 2 beta): involved in, IEA
- APPL2 (adaptor protein, phosphotyrosine interacting with PH domain and leucine zipper 2): involved in, IEA
- ADIPOR2 (adiponectin receptor 2): involved in, IEA
